Organism: Homo sapiens
Source: DSigDB
Evidence: approved drug, PubChem bioassay activity

Targets (7):
- DRD3 (dopamine receptor D3)
- CBX1 (chromobox 1): Potency 0.0106 uM
- ADRB3 (adrenoceptor beta 3): EC50 0.00097 uM; EC50 0.002 uM; EC50 0.0039 uM; EC50 0.0058 uM
- VDR (vitamin D receptor): Potency 79.4328 uM
- MTOR (mechanistic target of rapamycin kinase): Potency 13.0918 uM
- ADRB1 (adrenoceptor beta 1): EC50 8.4e-05 uM; EC50 0.00084 uM; EC50 0.00794 uM; EC50 0.012 uM
- ADRB2 (adrenoceptor beta 2): EC50 0.0002 uM; EC50 0.00084 uM; EC50 0.002 uM; Ki 0.00244 uM

Compound: isoproterenol
